Organism: Homo sapiens
Source: Probes & Drugs

Targets (6):
- EGFR (epidermal growth factor receptor): biochemical pActivity 5.74
- GAK (cyclin G associated kinase): inhibitor; biochemical pActivity 5.79
- NUAK1 (NUAK family kinase 1): inhibitor; biochemical pActivity 7.7; cellular pActivity 6.64
- NUAK2 (NUAK family kinase 2): inhibitor; biochemical pActivity 7.0; cellular pActivity 7.0
- PLK4 (polo like kinase 4): inhibitor; biochemical pActivity 6.43
- PTK2 (protein tyrosine kinase 2): inhibitor; biochemical pActivity 6.19

Compound: WZ4003
